Curated Gene Ontology annotations of one organism
Evidence codes: ISS sequence or structural similarity

mitochondrial inner membrane (cellular component, GO:0005743)
- MT-CYB (Cytochrome b): located in, ISS

Organism: Capricornis sumatraensis
